Gene list: Atrophy Of Testis
Species: Homo sapiens
Database: Harmonizome dataset DisGeNET Gene-Disease Associations
Link: https://www.disgenet.org/browser/0/1/0/C0156312
Set type: disease
Association: gene-disease associations curated from genetic association studies
Measurement: genetic association by data aggregation from genome-wide association and other genetic association studies

Genes (29):
HFE NHP2 CCL4 IRS2 SPSB1 INPP5B TP53 FSHB ANOS1 HIP1 BMP2 CHST3 POLG ACBD3 AKR1A1 NABP2 CYP19A1 TEX11 HPRT1 HMMR ALDH2 SMS WFS1 AR E2F1
CASP3 IGF1 DMPK PRDX4
